# negative regulation of phosphatase activity (GO:0010923)

Organism: Drosophila melanogaster
Source: FlyEnrichr library GO Biological Process 2018
Set type: genes annotated to a Gene Ontology biological process

Genes (12):
- CG13994 (uncharacterized protein)
- gwl (greatwall)
- rush (rush hour)
- I-3 (Inhibitor-3)
- uri (unconventional prefoldin RPB5 interactor)
- CG32812 (uncharacterized protein)
- CG31391 (uncharacterized protein)
- Torsin (torsin)
- CG14689 (uncharacterized protein)
- CG31467 (uncharacterized protein)
- endos (endosulfine)
- Mbs (Myosin binding subunit)
